# phosphatidylinositol-4,5-bisphosphate phospholipase C activity

Organism: Aspergillus nidulans FGSC A4
Source: Gene Ontology annotations
Aspect: molecular function
Evidence codes: IBA biological aspect of ancestor; IEA electronic annotation

Catalysis of the reaction: a 1,2-diacyl-sn-glycero-3-phospho-(1D-myo-inositol-4,5-bisphosphate) + H2O = 1D-myo-inositol 1,4,5-trisphosphate + a 1,2-diacyl-sn-glycerol + H+.

Genes annotated directly (3):
- ANIA_08812 (putative ABC transporter): enables, IEA
- ANIA_02947 (putative phosphoinositide-specific phospholipase C): enables, IBA; IEA
- ANIA_00664 (protein plcA): enables, IBA; IEA

Identifier: GO:0004435
Synonyms: 1-phosphatidylinositol-4,5-bisphosphate phosphodiesterase activity; phosphatidylinositol-4,5-bisphosphate phospholipase C-type activity
Parent terms: is a C-type glycerophospholipase activity
